Organism: Xenopus laevis
Source: Gene Ontology annotations
Aspect: cellular component
Evidence codes: ISS sequence or structural similarity

Genes annotated directly (2):
- fmr1.L (fragile X messenger ribonucleoprotein 1 L homeolog): located in, ISS
- fmr1.S (fragile X messenger ribonucleoprotein 1 S homeolog): located in, ISS

GO term: dendritic filopodium
A small, membranous protrusion found primarily on dendritic stretches of developing neurons. May receive synaptic input, and can develop into dendritic spines.
Identifier: GO:1902737
Synonyms: dendrite filopodium
Parent terms: is a filopodium; is a neuron projection; part of dendrite
